Organism: Homo sapiens
Source: ChIP-Atlas target genes
Method: ChIP-seq peaks within 5 kb of the transcription start site, averaged over public experiments; at most 1,000 genes are listed

Genes ranked by mean peak score (1000):
OGDH, MCC, ZNF687, NDST1, LTBP4, PRKG1, DENND2B, FGFR4, MRPL34, DDA1, ABHD8, KCNA2, SH2D7, RBM17, MAP4, MFAP4, SYTL3, SEPTIN9, CPD, PHLDB1, DYRK3, TCAF2, PC, OST4, ARNT,
RAB3A, PRIM2, SMAD3, ACOT7, GSG1, SIX5, P2RX2, P4HB, ASB5, FOSL2, EPHA1, SPATA13, ISOC1, ALPL, SMCO2, TUBB6, NDUFS2, PHF20, SEH1L, SLC1A7, UFD1, CDC45, GGT1, GAB2, COL7A1,
PEDS1-UBE2V1, PEDS1, NDUFB7, VCF1, MTNAP1, SLC2A1, RPP25, DHRS13, ACTN4, AMD1, TBC1D14, RBM6, GAL3ST1, GNG8, TPRKB, VRK2, KIZ, TXLNB, MKNK2, ZBTB46, TSPAN32, C11orf21, DHRS4, PRDM2, ZNF491,
SPAG4, THAP4, EMC3, ANGPTL2, IGFBP3, CNKSR3, CLK3, PTK7, TRA2B, CSRP1, TMEM91, CFLAR, ANGPTL4, CCS, CCDC87, PDCD11, ATP5MK, ZFP36L2, SLF2, CBFA2T2, SPATC1L, RABL2B, SYNE2, DMTF1, UXS1,
JCAD, FOS, ZRANB1, DHRS4L2, S1PR2, ZNF451, CORO2B, RASL12, ABCB6, RAP2B, CERK, ZNF423, DNAJB4, ZAP70, PPP1R18, NRM, BCL3, RABL2A, SLC2A13, SYTL2, ID3, SPEG, PCNX1, COL3A1, ERFE,
APC, PDK1, COPS6, MVP, TTC9, ZNF3, SOX13, SPARCL1, TPM4, ZCCHC9, MTFP1, GRN, CHRDL2, ADNP, MICA, SHBG, FAM240C, ADO, ZNF668, SAT2, BDKRB2, TEAD3, HOOK2, ARHGAP20, MLXIP,
DKK3, TXNDC9, EIF5B, GSN, PPP2R3A, PCGF1, LBX2, UTP14A, LOC100505841, CDKN1A, UBALD2, PALM2AKAP2, BACH1, TREX1, CUL5, PNRC2, PPFIBP1, TBC1D13, BDKRB1, SLC2A14, SLC51B, THEMIS2, TAGLN2, WBP1L, SKI,
FAM107A, WDR3, GDAP2, ACVRL1, BZW2, IQCB1, EAF2, CD82, AKR1C1, LRRFIP1, TIPE1, PTPDC1, CDC42EP2, DYNC2H1, MIDEAS, RCAN1, OLFML3, ERCC6L2, HSPB8, PGA5, PPP1R3C, SH3TC1, SPART, COL16A1, CPNE8,
VWA5A, PVR, CYTIP, KATNIP, GTF3C1, CCL11, S100A2, GDPD5, SIGLEC7, PTPRK, MMP13, DSCAML1, ZHX1-C8orf76, ZHX1, TPRA1, FBXO42, ECHDC2, LTBP1, DNAJB2, PRDM11, DHRS3, IL24, SLC39A13, RNF122, XPNPEP2,
FRG2C, CCK, PLEC, CNN2, PHACTR2, PGA3, SECTM1, TMEM127, CIAO1, HMGN2, AIF1L, PGA4, HNF4A, LTA4H, TCP11L1, PARVA, DEFB103B, DEFB103A, SKIC2, NELFE, ANKK1, CDC14A, CSDC2, NDRG2, ARHGEF40,
YRDC, C1orf122, RAB32, MOB3C, FBLN1, SIGLEC15, RAP2A, MAST2, WIZ, MACC1, BAZ2B, TAF13, PRPF40B, ARID3B, LIMA1, SLC19A2, SVEP1, CNNM3, BNIP3L, TRMT61A, P4HA2, MRC2, CCNY, PTPN14, IQCH,
AAGAB, SLC38A5, SERPINF1, ARRB1, MFAP2, PHKG1, MXRA7, ALAS1, JUND, AMER1, SRF, TUBA1C, TRPV3, EVI5, SPON2, NDUFV1, ALOX5AP, SAMTOR, KCNE1, SLC5A11, IST1, TMED5, CCDC18, ABCA6, MYO9B,
HAUS8, ABRACL, TRIOBP, TMEM45A, ERN1, RWDD3, UMAD1, SNX17, EIF2B4, LMO7, ZBTB20, SHCBP1, CTSS, NFKB1, TGFBR2, CAAP1, XCR1, MYADM, TRAFD1, ADAM17, HIF1A, MB21D2, ZNF362, PLEKHF1, B9D1,
DUSP10, TREM2, STAMBP, SLC35E2A, SETD5, LRRN4CL, GXYLT2, CCDC102B, ATF3, SASH1, MRGPRF, AQP3, GUCA1B, PDLIM4, WBP4, ELF1, ZC3HC1, MAFA, DACT1, TMEM184A, GPR68, CASS4, MAP3K7CL, FUT3, TNFSF4,
NEBL, SLC8A1, SLC35E2B, TP53RK, SLC13A3, OGG1, CLDN12, ETV4, RASGRP3, ZNF235, CASP7, ZP1, RIMBP3C, RIMBP3B, SLC4A2, CDK5, KRT7, ADAM33, CDK5R2, RHBDF1, MPG, HLA-DMA, TP53I11, IFT57, SYNPO,
MAST4, SCAMP2, YPEL5, SMARCD2, PRELID3B, FHL2, AFF4, NBEAL1, UBE2L3, SKP2, LMBRD2, TRMT10A, MTTP, CDKN2B, RAD51, ECM1, PLAU, GABARAPL1, MOB4, TGM2, SEMA3B, LURAP1L, IL1R1, ODC1, CREB5,
SETX, PCNX4, CEP162, TSLP, PARP9, DTX3L, INA, ZNF106, TNXB, NRP2, GNAL, CDA, MATR3, WASF1, CDC40, C1QTNF7, FRG2, SPATA32, SLC39A14, VGLL4, EEF1A1, MAGOH, TMIGD3, DCTN1, MYD88,
ACAA1, DNM3, SLC7A8, ENOSF1, TRIM62, IGF2R, SCGB1C1, SUPT5H, WWTR1, HSD11B1, MEF2D, CBFA2T3, CAMSAP1, ADGRE5, DYRK4, DPP4, DOCK10, CSRNP1, TPCN1, BCAR1, CORO7, SLC51A, CNTLN, TCF12, FBLIM1,
HMGCS2, PTGES, EDEM2, ARHGAP22, FIG4, AK9, AANAT, MAP3K8, SAXO1, AP1M1, PDE10A, CIMAP1A, SH2D2A, NTRK1, MATCAP2, KRTAP5-3, TMEM120B, CDK5RAP2, PYROXD2, IQCN, NNMT, TNFRSF11A, PTMA, HAAO, DDX59,
GRAMD1B, ARHGEF37, TNS2, LAPTM4B, ANLN, MED25, FUZ, SMAP1, NEU2, SSH1, VAMP5, APBA1, NYNRIN, SPSB1, IL4R, NAA38, CHD3, FERMT1, TSLIG3A, RNF11, LINC03103, RPGRIP1L, FTO, FIGN, RNF208,
MATCAP1, CHST11, FOXP1, TM4SF4, APCDD1L, SLC12A4, KLHL38, HHIPL2, NID2, SYNRG, RAB18, NAV2, NUP210L, RTN4, SLIT2, ZNF432, MESD, ELOF1, TSPAN14, ATP6V0D1, AGRP, KCNJ2, TRIM47, TMOD3, GRIFIN,
PER2, IGF1, ATL2, LRCH1, SH3GLB2, SPMAP2, PLD1, SH3PXD2A, TIPE3, HNRNPLL, HMGCL, VPS13C, RTKN2, DIO2, PGD, RPIA, H2BC5, H1-4, UFSP2, CFAP96, ZBTB44, DPH6, GGT5, IMPA2, CNIH1,
CLTC, CES4A, IGF2BP2, PTK6, SLFNL1, DPY19L4, BEST1, FMO4, PLAAT2, UHRF1, PBLD, HNRNPH3, RIMBP3, RAPGEF1, SLC35A4, CD63, APBB3, TMEM71, ARSI, ATP2B1, TTLL4, ICMT, OCIAD1, SERPINE1, FBLN5,
STK36, RNF25, TECPR2, CINP, NEDD4, AGTRAP, TNNI3, MMP2, SPRED2, HERC1, ARSG, CD81, STK40, IL21R, DAAM1, DHDDS, KRTAP5-10, PPP1R15A, GPATCH1, IL9, ADAMTS14, PHLDB2, NANOG, SLAMF8, STAT2,
APOF, PRKCZ, SERTAD3, ISG20, TRMT112, PRDX5, FGFR1, CRKL, CAPN5, BFSP1, SLC66A1, AKR7A2, RAB11A, RAB6A, DNPEP, SMYD5, LRRC3C, CREBZF, INMT, RAD21, RFESD, GPRIN1, MED13, ZNF696, ACO1,
PLEKHO1, EFHC1, LY96, SEC16B, THOP1, SGTA, ADAM12, RGMB, PHLDA2, CELF2, ABHD2, FBXL17, DST, NBR1, VEPH1, RPL26L1, SLC2A5, SPAG7, FAM120AOS, FAM120A, CABIN1, DISP1, RUNX1T1, USP30, SVOP,
KLF3, BBS5, NAALADL1, SRSF4, GLB1L3, SEC61B, ALG2, CPEB4, TARBP2, MAP3K12, ERMN, NR4A1, GNGT2, PLCB1, ZNF221, AFAP1, RPL35, ARPC5L, MED26, ADGRA2, SLC25A19, SOS1, S100A10, SHCBP1L, INTU,
CAPN2, ZBTB38, NCKAP5L, GNE, PWWP2B, TPM3, KRTAP1-5, KRTAP1-4, SREBF1, GPI, SSR4, IDH3G, PPM1K, RPL37A, SACS, ELANE, CDR2, ZNF688, POLR2J, NIBAN2, SGMS1, ZNF774, SCYL3, DNASE2B, ZCCHC24,
FJX1, TNNT2, STS, TUBB, MDC1, PPL, BRD7, SLC67A1, ELAC2, WIPI1, CHRNA3, STK17B, KLF9, EOLA2, DCAF5, PDCD1, UGGT1, MICAL3, COXFA4, CAPRIN2, TMEM205, CCDC159, CREBL2, CREB3L1, RAPGEF4,
SLC6A19, CLIP4, ZNF343, SH3RF3, SMG9, NAXD, TMEM51, RCAN2, MGAT1, COL21A1, DGKD, ARRDC3, INSIG1, KATNB1, PIGX, CEP19, RPL12, LRSAM1, ANAPC10, ABCE1, MXI1, APP, MAN2A2, HSFX3, ST6GALNAC6,
TMEM40, ACSL3, HSFX4, AP3D1, TCAIM, TRAM1, ARL15, DBNL, JADE2, SCN7A, TBC1D10B, MYL11, SLC39A1, CRTC2, LIMK1, GPR176, CALCRL, PPCDC, RPLP0, ZNG1E, SERTAD2, NPAS4, ZCCHC10, HDAC6, GGCX,
PTPRG, LIMS1, ADGRF4, ZBTB2, SH3BP4, PLA2R1, CDK15, ID2, HAS1, STK17A, PDE4D, FAM156B, FAM156A, DEPP1, H4C4, KLHL41, HSPA4L, NAGK, ITGA3, FAM131A, TCF7L2, RWDD2A, PGM3, GPBP1, POT1,
CD274, FNDC3B, COL5A3, TNFAIP6, WBP11, C12orf60, CACNB3, FOXN2, PRKCD, TSPAN9, SSC5D, NAT14, C3, DHCR24, RDH8, RALGDS, CCIN, SMYD3, ZNF510, SCARF2, FAAP20, PTPN21, ZNG1C, MYOZ3, CLIC4,
MGAT3, UBE2D3, RAB3IL1, SMIM5, AKIRIN2, LGALS8, C19orf38, CARHSP1, BCAR3, HERC5, DENND2A, GNPNAT1, KAT2A, DHX58, NFKB2, THBD, ACAD9, IRF2BPL, B3GAT3, KRTAP5-8, AMMECR1L, PHKA1, SGPP1, RBM3, SLC1A5,
AFAP1L2, FGF1, ARL13B, SORBS1, METTL24, ZP3, RNF114, LRIG3, IQGAP2, TSPAN15, PPP6R1, HGD, ADORA2A, ANPEP, ACTA2, AKR1C2, KRT79, ATP10D, ZNF23, SH3BGRL, HMGN5, FGD4, VEZF1, TMC1, CNBP,
TYW1, SBDS, OVCA2, EPB41L3, SH3GLB1, MEDAG, TNPO1, STX1A, SUN1, GCNT1, PTPN2, SCMH1, MTRNR2L1, XPR1, WDTC1, MPP4, CCDC88B, PROSER3, HSPB6, HNRNPA0, ITGB1, ABCB10, GLT8D2, TACC2, TTC36,
TMEM25, VEGFA, TNNT3, RER1, MORN1, RAD9A, SMG6, GIP, PTGR3, MAPK1IP1L, GBP2, MAMSTR, LRTM2, GALNT15, CPT1A, TUSC2, RAB11FIP5, ZNF394, ZKSCAN5, PAMR1, CXXC5, SLC22A15, LRRC17, PNMA8A, LDB3,
ZNG1F, LMNA, MKLN1, PLK1, LIMS2, KCNG4, COL1A1, PHLPP1, ARAP3, ZNF438, FAM219A, DNAI1, KANK2, SMIM3, MT2A, C2CD2, TTLL7, BHLHE40, FMNL2, SLC26A6, C1QTNF1, NAA60, GPHRB, GLRX5, PIH1D1,
ALDH16A1, PPP2R5B, USP2, MAP2K1, KAZN, WASHC1, MRPL4, TOR1AIP1, SCRG1, RGS2, BDNF, EXD2, SERPINI1, PDCD10, TMEM171, ITGBL1, NMD3, ARHGEF6, SLC50A1, LCT, GLRX, TRNAU1AP, CALHM5, CCDC89, EIF4H,
SLC48A1, ZBTB18, ZNF449, TEX2, HEATR5A, ETV1, ZNF638, UTP23, AP5S1, SRP54, PCLAF, IL32, ADAMTSL2, KIAA1217, VDAC2, OLFML2A, GSR, ARHGAP24, FAM20C, RIMOC1, TOR1AIP2, HADH, COL9A2, ERCC5, KCNS1

Factor: TCF21 (transcription factor 21)
